Organism: Homo sapiens
Source: Probes & Drugs

Targets (4):
- MMP12 (matrix metallopeptidase 12): biochemical pActivity 5.89
- MMP14 (matrix metallopeptidase 14): biochemical pActivity 6.07
- MMP2 (matrix metallopeptidase 2): biochemical pActivity 5.12
- MMP7 (matrix metallopeptidase 7): biochemical pActivity 8.55

Compound: MMP-7-IN-3
